Set: negative regulation of cell morphogenesis involved in differentiation
Species: Homo sapiens
Database: Harmonizome dataset GO Biological Process Annotations
Description: Any process that decreases the frequency, rate or extent of cell morphogenesis contributing to cell differentiation. Cell morphogenesis involved in differentiation is the change in form (cell shape and size) that occurs when relatively unspecialized cells acquire specialized structural and/or functional features that characterize the cells, tissues, or organs of the mature organism or some other relatively stable phase of the organism's life history. (Gene Ontology, GO_0010771)
Link: http://amigo.geneontology.org/amigo/term/GO:0010771
Set type: biological process
Association: gene-biological process associations from curated gene annotations
Measurement: association by literature curation

Genes (88):
SLIT1 SEMA3F ULK1 ITGB1BP1 SPP1 PLXNA3 SDHAF2 YWHAH LMTK1 SEMA3A DACT3 DAB2IP THY1 EPHB2 PPP2CA ARHGEF1 RTN4R LRP4 LDLRAD4 OVOL2 DCC FGF13 WNT3A ARHGDIA PTEN
PTK2 CIT DAB1 CDK5 TGFBR3 TTC3 GDI1 SFRP2 MBP KANK1 RUFY3 LINGO1 MELTF CDKL3 HPN FOXA2 WNT5A TNR SPART SYNGAP1 SEMA4F BMP5 SMAD7 PTPRO MAG
ULK2 ARHGAP4 DMTN GSK3B TLX2 RNF6 EFNA1 NTN1 RTN4 AP1AR NKX2-1 FUZ RHOA TBX5 TACSTD2 SEMA5A MAD2L2 VASN SFRP1 RCC2 IFNG STRAP SLIT2 NGFR NGEF
DRAXIN PBLD WNT3 CDK5R1 GORASP1 FOXA1 RAPGEF2 OMG NRP1 PSEN1 CITED1 MT3 STAT1
